Organism: Mus musculus
Source: miEAA, miRTarBase mature

microRNAs (1):
mmu-miR-124-3p

microRNA set: Gsta3
